# BASAN syndrome

Organism: Caenorhabditis elegans
Source: Alliance of Genome Resources disease annotations
Evidence codes: IEA electronic annotation

An ectodermal dysplasia that is characterized by neonatal blisters and milia and congenital absence of dermatoglyphics on the hands and feet.

Associated genes (1):
- smrd-1 (SWI/SNF-related matrix-associated actin-dependent regulator of chromatin subfamily A containing DEAD/H box 1 homolog): implicated via orthology, IEA based on SMARCAD1 (Hsa)

Identifier: DOID:0080725
Synonyms: ADERMATOGLYPHIA WITH CONGENITAL FACIAL MILIA AND ACRAL BLISTERS, DIGITAL CONTRACTURES, AND NAIL ABNORMALITIES; ECTODERMAL DYSPLASIA, ABSENT DERMATOGLYPHIC PATTERN, CHANGES IN NAILS, AND SIMIAN CREASE; ectodermal dysplasia, absent dermatoglyphics
Parent terms: is a ectodermal dysplasia; is a Malformed Nails
